Organism: Homo sapiens
Source: Enrichr library DisGeNET
Set type: genes associated with a disease
Resource: https://www.disgenet.org

Genes (9):
- CHST3 (carbohydrate sulfotransferase 3)
- HSPA9 (heat shock protein family A (Hsp70) member 9)
- LONP1 (lon peptidase 1, mitochondrial)
- PEX7 (peroxisomal biogenesis factor 7)
- SLC26A2 (solute carrier family 26 member 2)
- FLNB (filamin B)
- COL2A1 (collagen type II alpha 1 chain)
- HSPG2 (heparan sulfate proteoglycan 2)
- COL11A2 (collagen type XI alpha 2 chain)

Gene list: Coronal cleft vertebrae
